# clathrin-dependent endocytosis

Organism: Homo sapiens
Source: Harmonizome dataset GO Biological Process Annotations 2023
Set type: biological process
Association: gene-biological process associations from curated gene annotations
Measurement: association by literature curation

An endocytosis process that begins when material is taken up into clathrin-coated pits, which then pinch off to form clathrin-coated endocytic vesicles. (Gene Ontology, GO_0072583)

Genes (28):
- AP2A1 (adaptor related protein complex 2 subunit alpha 1)
- AP2A2 (adaptor related protein complex 2 subunit alpha 2)
- AP2B1 (adaptor related protein complex 2 subunit beta 1)
- AP2M1 (adaptor related protein complex 2 subunit mu 1)
- AP2S1 (adaptor related protein complex 2 subunit sigma 1)
- CANX (calnexin)
- CLTA (clathrin light chain A)
- CLTB (clathrin light chain B)
- CLTC (clathrin heavy chain)
- DLL1 (delta like canonical Notch ligand 1)
- DNAJC6 (DnaJ heat shock protein family (Hsp40) member C6)
- FCHO1 (FCH and mu domain containing endocytic adaptor 1)
- FCHO2 (FCH and mu domain containing endocytic adaptor 2)
- FCHSD2 (FCH and double SH3 domains 2)
- FNBP1L (formin binding protein 1 like)
- GAK (cyclin G associated kinase)
- GPR107 (G protein-coupled receptor 107)
- ITSN1 (intersectin 1)
- ITSN2 (intersectin 2)
- LMBRD1 (LMBR1 domain containing 1)
- MAGI2 (membrane associated guanylate kinase, WW and PDZ domain containing 2)
- OCRL (OCRL inositol polyphosphate-5-phosphatase)
- PICALM (phosphatidylinositol binding clathrin assembly protein)
- PIP5K1C (phosphatidylinositol-4-phosphate 5-kinase type 1 gamma)
- SIGLEC1 (sialic acid binding Ig like lectin 1)
- SNAP91 (synaptosome associated protein 91)
- STON1 (stonin 1)
- STON2 (stonin 2)

Link: http://amigo.geneontology.org/amigo/term/GO_0072583
